PRKCH (protein kinase C eta)
Homo sapiens, KEA3, STRING library

Content: functional partners from STRING

Associated proteins (1212):
A1BG-AS1, AAK1, ABCB1, ABCC8, ACAD8, ACE, ACOT13, ACSL3, ACSL4, ACTA1, ACTA2, ACTB, ACTC1, ACTG1, ACTG2, ACTN1, ACTN3, ADAMTSL2, ADCY4, ADGRG3, ADGRL4, ADORA2A, ADRA2A, ADRA2B, ADRA2C,
AFF3, AFG2A, AFG2B, AGPAT5, AIF1, AIF1L, AJUBA, AKAP13, AKAP6, ALOX5AP, ALPK2, ANK1, ANK2, ANK3, ANKAR, ANKDD1A, ANKDD1B, ANKEF1, ANKLE1, ANKRD44, ANKRD50, ANKRD53, ANKRD60, ANKRD61, ANKRD65,
ANXA2, ANXA5, AOAH, AP1G1, AP1G2, AP2A1, AP2A2, AP2M1, AP4E1, APAF1, APLNR, APOE, APP, AQR, ARAF, ARF1, ARF3, ARF4, ARF5, ARF6, ARHGAP11A, ARHGAP11B, ARHGAP19, ARHGAP27, ARHGAP28,
ARHGAP29, ARHGAP31, ARHGAP36, ARHGAP45, ARHGAP6, ARHGAP8, ARHGEF1, ARHGEF10, ARHGEF11, ARHGEF12, ARHGEF15, ARHGEF16, ARHGEF18, ARHGEF19, ARHGEF2, ARHGEF26, ARHGEF28, ARHGEF3, ARHGEF35, ARHGEF37, ARHGEF38, ARHGEF4, ARHGEF5, ARHGEF9, ARL1,
ARL10, ARL11, ARL13B, ARL14, ARL15, ARL16, ARL17A, ARL17B, ARL3, ARL4A, ARL4C, ARL4D, ARL5A, ARL5B, ARL5C, ARL6, ARL8A, ARL8B, ARL9, ARMCX2, ARSJ, ART3, ASB7, ASCL3, ATAD2B,
ATP2A3, ATP2C2, ATP6V1E1, ATR, ATRX, AZIN1, B4GALT6, BATF, BCAR1, BCL11B, BHLHE41, BIRC3, BMP2K, BMPER, BOLA2, BOLA2B, BRAF, BRCA1, BRIX1, BTAF1, BTN3A3, C14orf119, C20orf96, CA10, CABIN1,
CABP1, CABP2, CABP4, CABP5, CABP7, CALB1, CALB2, CALCA, CALCOCO1, CALM1, CALM2, CALM3, CALML3, CALML4, CALML5, CALML6, CALN1, CAND1, CAPZB, CARD10, CASKIN2, CASR, CAVIN3, CCNB1, CCNB2,
CCNB3, CCNG1, CCNG2, CCNI, CCNI2, CCNO, CCNP, CCSER1, CD2, CD247, CD27, CD3D, CD3E, CD3G, CD6, CD79A, CD8B, CDC37, CDC42, CDC50B, CDK2, CDK7, CDKN2A, CENPC, CETN1,
CETN2, CETN3, CHKA, CHKB, CHN1, CHN2, CHP1, CHP2, CHST14, CIB1, CIB2, CIB3, CIB4, CLSTN2, CLTC, CLUH, CLXN, CMSS1, CNOT6, CNOT6L, CNOT7, COA7, COCH, COG7, COL4A2,
COL5A3, CORO1A, CORO1B, COTL1, CPLANE2, CRB1, CRB2, CREB1, CREB5, CREM, CRIM1, CRK, CRNKL1, CRP, CSNK1D, CSNK1E, CSNK1G1, CSNK1G2, CSNK1G3, CST3, CST6, CTDNEP1, CTDSP1, CTDSP2, CTDSPL,
CTDSPL2, CTNNA1, CTNNB1, CTPS1, CTPS2, CUL1, CUL3, CYB561A3, DAAM1, DAAM2, DAB2IP, DAZAP1, DBP, DCLK3, DCUN1D1, DDOST, DELE1, DES, DEXI, DHRS7, DIRAS1, DIRAS2, DIRAS3, DIS3, DIS3L,
DIS3L2, DLG4, DMXL1, DMXL2, DNAJC27, DNER, DNMBP, DNMT1, DNMT3A, DNMT3B, DNMT3L, DNTTIP1, DOCK9, DRC8, DRD1, DTX1, DTX2, DTX4, DUSP1, DUSP10, DUSP12, DUSP13B, DUSP15, DUSP16, DUSP19,
DUSP2, DUSP22, DUSP26, DUSP29, DUSP3, DUSP4, DUSP5, DUSP8, ECT2, EFCAB11, EFCAB13, EFCAB3, EFCAB6, EFCAB7, EFCAB9, EGFL7, EIF3G, EIF5A, EIF5A2, EIF5AL1, EMP1, ENO1, ENO2, ENO3, ENO4,
EPAS1, EPHA4, EPHX2, EPM2A, EPS15, EPS15L1, ERAS, ERBIN, ERC2, ERCC3, ERG, ETNK1, ETNK2, ETNPPL, EXOC3, EXOC3L1, EXOC3L2, EXOC3L4, EYA1, EZH2, F2, FA2H, FAM107B, FAM117A, FAM53C,
FAM78B, FASTKD4, FBH1, FBLIM1, FBXW7, FCER1G, FCGBP, FGD1, FGD2, FGD3, FGD4, FGR, FHDC1, FHL1, FHL2, FHL3, FHL5, FKBP5, FLI1, FMN1, FMN2, FMNL1, FNTB, FOXF2, FOXK1,
FOXM1, FOXP1, FPGS, FRAS1, FRAT1, FSD1, FTO, FYB1, FYN, FZD3, GABBR1, GABBR2, GABRA3, GABRB1, GABRE, GAK, GALNT1, GALNT13, GALNT15, GALNT7, GANAB, GANC, GAPDH, GEM, GIMAP4,
GIMAP5, GIMAP6, GJA1, GLMN, GMFB, GMFG, GMIP, GNA12, GNA13, GNA14, GNAI2, GNAZ, GNB1, GNB2, GNB3, GNB4, GNB5, GNG10, GNG11, GNG12, GNG13, GNG2, GNG3, GNG4, GNG5,
GNG7, GNG8, GNGT1, GNGT2, GNRHR, GP1BA, GPN2, GPR160, GPR183, GPR3, GPR6, GPR88, GRID2, GRID2IP, GRIK4, GRIN1, GRINA, GSG1, GSK3A, GTF2A2, GUCA1A, GUCA1B, GUCA1C, GUCY1B1, GZMA,
GZMK, H3-7, HABP2, HACE1, HBEGF, HDAC9, HDHD2, HELLS, HELZ2, HIF1A, HLA-DMA, HLA-DOB, HLA-DPA1, HLA-DPB1, HLA-DQB1, HLA-DQB2, HLA-DRB5, HMCN2, HPCA, HPCAL1, HPCAL4, HRAS, HSF1, HSF2, HSF4,
HSFX1, HSFX2, HSP90AA1, HSP90AB1, HSP90B1, HSPA1B, HTR1D, HTR2C, HUNK, ICA1, ICA1L, ID3, IER3IP1, IGF2, IGF2BP2, IL18R1, IL18RAP, IL2RA, IL2RB, IL2RG, IL4, ILKAP, INF2, INO80, IP6K1,
IP6K2, IP6K3, IPMK, IRAK1, IRAK3, IREB2, IRF1, ITGB2, ITGB7, ITIH3, ITK, ITM2B, ITPKB, ITPR2, ITSN1, ITSN2, JAG1, JAKMIP3, KBTBD2, KCNA1, KCNIP1, KCNIP2, KCNIP3, KCNIP4, KCNJ12,
KCP, KIAA0319L, KIF7, KIFC3, KLF5, KPNA4, KRAS, KREMEN1, KREMEN2, KRIT1, LAMA4, LCK, LDB3, LEF1, LHX2, LIMCH1, LIMD1, LIMK1, LIMK2, LIMS1, LIMS2, LIMS3, LIMS4, LINGO2, LIPF,
LLGL2, LMCD1, LMO2, LMO7, LPIN1, LPIN2, LPIN3, LPP, LPXN, LRBA, LRP2BP, LRRC17, LRRK1, LRRK2, LSM3, LTF, LTV1, LZTFL1, MAGT1, MAN1A1, MAP2K1, MAP2K2, MAP2K4, MAP2K5, MAP2K7,
MAP3K1, MAP3K14, MAP3K19, MAP3K2, MAP3K21, MAP3K3, MAP7, MAPK1, MAPK10, MAPK11, MAPK12, MAPK13, MAPK14, MAPK15, MAPK3, MAPK4, MAPK6, MAPK7, MAPK8, MAPK9, MAPKAP1, MARCHF1, MEF2A, MEF2C, MEF2D,
MELK, MGMT, MIB1, MIB2, MLXIP, MMP3, MON2, MRAS, MRPL33, MRPL41, MRPS6, MRPS7, MSL1, MSRB3, MTHFR, MTOR, MUC5AC, MUC5B, MUC6, MYCT1, MYG1, MYH10, MYH4, MYH6, MYH7,
MYL1, MYL10, MYL11, MYL12A, MYL12B, MYL2, MYL3, MYL4, MYL5, MYL6, MYL6B, MYL7, MYL9, MYO16, MYO18A, MYO1B, MYO1E, MYO1F, MYO5A, MYO5B, MYO5C, MYO9A, MYO9B, NAT10, NBEA,
NBEAL1, NBEAL2, NCALD, NCS1, NDP, NDUFS5, NEFM, NEGR1, NET1, NEUROD2, NFE2L2, NFIA, NFIB, NFIC, NFKB1, NFKBIE, NFX1, NGEF, NIM1K, NINJ1, NINJ2, NIPAL2, NIPSNAP1, NKAIN1, NLK,
NLRC4, NME3, NOTCH1, NOTCH2, NOTCH2NLA, NOTCH3, NRAS, NRXN1, NTRK1, NTSR2, NUCLEOLIN, NUMB, OCLN, OCM, OCM2, OR2AK2, OR2L13, OR2L8, OR5H2, OR6A2, OSBP2, OSGIN2, OTOG, OTOGL, PABPC1,
PABPC1L, PABPC1L2A, PABPC1L2B, PABPC3, PABPC4, PABPC4L, PABPC5, PACS1, PAK1, PAK2, PAK3, PAPSS2, PAQR3, PAQR4, PARD6A, PARP8, PASK, PBK, PBLD, PCDHGA5, PCDHGB3, PCGF3, PCMT1, PCSK2, PDE10A,
PDE11A, PDE4D, PDLIM1, PDLIM2, PDLIM3, PDLIM4, PDLIM5, PDLIM7, PDP1, PDP2, PDPK1, PDYN, PGAP2, PHF13, PHKB, PHLPP1, PHLPP2, PHYKPL, PI4K2B, PI4KA, PI4KB, PIDD1, PIGG, PIGT, PIK3C2A,
PIK3C2B, PIK3C2G, PIK3C3, PIK3CA, PIK3CB, PIK3CD, PIK3CG, PIK3IP1, PIK3R1, PIKFYVE, PIM1, PIM2, PIM3, PIP4K2A, PIP4K2B, PIP4K2C, PIP5K1A, PIP5K1B, PIP5K1C, PIP5KL1, PISD, PITPNA, PITPNB, PITPNC1, PITPNM1,
PITPNM2, PITPNM3, PITRM1, PITX2, PKHD1L1, PKMYT1, PLAC9, PLCB1, PLCB2, PLCB3, PLCB4, PLCD1, PLCD3, PLCD4, PLCE1, PLCG1, PLCG2, PLCH1, PLCH2, PLCL1, PLCL2, PLCZ1, PLD1, PLD2, PLEKHA2,
PLEKHG5, PLEKHG6, PLEKHG7, PLSCR1, PLSCR2, PLSCR3, PMCH, PNKD, POTEE, POTEF, POTEI, POTEJ, POU2F1, PP2D1, PPEF1, PPEF2, PPID, PPM1A, PPM1B, PPM1D, PPM1E, PPM1F, PPM1G, PPM1K, PPM1L,
PPM1N, PPP1CA, PPP1CB, PPP1CC, PPP1R12B, PPP1R14B, PPP1R14C, PPP1R1B, PPP1R7, PPP2CA, PPP2CB, PPP2R1A, PPP2R1B, PPP2R2A, PPP2R2B, PPP2R2C, PPP2R2D, PPP2R5E, PPP3CA, PPP3CB, PPP3CC, PPP3R1, PPP3R2, PPP4C, PPP5C,
PPP5D1P, PPP6C, PPTC7, PRCP, PRDM8, PREPL, PREX1, PREX2, PRICKLE1, PRICKLE2, PRICKLE3, PRICKLE4, PRKAA1, PRKAA2, PRKAR1A, PRKAR2A, PRKCA, PRKCB, PRKCD, PRKCE, PRKCG, PRKCI, PRKCQ, PRKCZ, PRKD1,
PRKD3, PRKDC, PRPSAP1, PSMA6, PSMD9, PTEN, PTK2B, PTOV1, PTPN11, PTPN13, PTPRB, PTPRC, PVALB, PXN, PYROXD1, QPCT, RAB11A, RAB11B, RAB12, RAB14, RAB20, RAB25, RAB2A, RAB2B, RAB39A,
RAB39B, RAB42, RAB4A, RAB4B, RABEPK, RABL2A, RABL2B, RAC1, RAC2, RAC3, RACGAP1, RACK1, RAD54L2, RAF1, RALA, RALB, RAP1A, RAP1B, RAP1GAP2, RAP2A, RAP2B, RAP2C, RASAL2, RASAL3, RASD1,
RASD2, RASL10A, RASL10B, RASL11A, RASL11B, RASL12, RASSF5, RBCK1, RBKS, RBPMS, RCVRN, RELN, REM1, REM2, REN, RERG, RERGL, REX1BD, RFLNA, RGS1, RGS13, RGS14, RGS18, RGS20, RHBDL3,
RHEB, RHEBL1, RHOA, RHOB, RHOBTB1, RHOBTB2, RHOBTB3, RHOC, RHOD, RHOF, RHOG, RHOH, RHOJ, RHOQ, RHOT1, RHOT2, RHOU, RHOV, RICTOR, RIPK1, RIPK4, RIT1, RIT2, RNASEL, RND1,
RND2, RND3, RPL26L1, RPL36, RPLP0, RPN1, RPN2, RPS14, RPS24, RPS5, RPS6KB1, RPS6KB2, RRAD, RRAS, RRAS2, RTN4R, RXRG, S1PR4, SARM1, SCEL, SCGN, SCN11A, SCNN1B, SEC13, SEL1L,
SEL1L2, SEL1L3, SERAC1, SERPINE1, SERPINF1, SETD2, SF3B1, SFN, SGK1, SGK2, SGK3, SH3BGR, SH3PXD2A, SH3PXD2B, SHANK1, SHANK2, SIDT2, SIN3B, SIPA1, SKAP1, SLC17A4, SLC1A2, SLC1A4, SLC1A5, SLC31A2,
SLC38A2, SLC38A3, SLC38A4, SLC38A6, SLC46A3, SLC49A3, SLC6A4, SLCO3A1, SLF2, SMARCA2, SMARCA4, SMCHD1, SMG1, SNAPC1, SNCA, SNN, SNX13, SNX20, SNX25, SNX5, SOS1, SP1, SPATA13, SPATA21, SPG21,
SPINK2, SPRED2, SPSB4, SPTBN1, SQOR, SQSTM1, SRC, SRMS, SSBP2, SSH1, SSH2, SSH3, STAT3, STAT4, STK11, STK31, STK40, STMN2, STON1, STT3A, STT3B, STX11, STXBP1, STXBP2, STXBP6,
STYX, STYXL1, STYXL2, SUMO1, SUPT16H, SUZ12, SYN2, SYNGAP1, SYNPO2, SYNPO2L, SYNRG, SYT10, SYT6, TAB1, TAF7, TBXA2R, TCEAL9, TCP11, TECTA, TES, TESC, TF, TFRC, TGFB1I1, THEMIS,
TIAM1, TIAM2, TIRAP, TMED10, TMEM260, TMEM39B, TMEM50A, TNFAIP2, TNFRSF17, TNFRSF4, TNFSF10, TNIP1, TNKS, TNKS2, TNNC1, TNNC2, TOM1L1, TOP2A, TOP2B, TOP3A, TOX2, TP53, TP53INP2, TPGS2, TPT1,
TRAF7, TRAP1, TRAPPC2L, TRAPPC9, TRDMT1, TRIB1, TRIB2, TRIB3, TRIM23, TRIP6, TRPS1, TRPV4, TRRAP, TSLIG1, TSPAN2, TSSK1B, TSSK2, TSSK3, TSSK4, TSSK6, TTBK1, TTBK2, TUSC3, TXN2, UACA,
UAP1L1, UBB, UBBP4, UBC, UBE2D3, UBE2G2, UBE2I, UBE2S, UBLCP1, UBXN7, UCN3, USP10, USP32, VAMP5, VAMP7, VCAM1, VCP, VHL, VIM, VIT, VPS45, VRK1, VRK2, VRK3, VSNL1,
VWCE, VWF, WDR31, WDR59, WEE1, WEE2, WNT2, WSCD1, WSCD2, WTIP, XAF1, XPO1, XPO5, XPO6, YES1, YWHAB, YWHAE, YWHAG, YWHAH, YWHAQ, YWHAZ, ZAN, ZFHX3, ZFP28, ZMYND11,
ZMYND8, ZNF165, ZNF185, ZNF200, ZNF287, ZNF331, ZNF395, ZNF451, ZNF502, ZNF680, ZNF787, ZYX
